# PD226408

Organism: Homo sapiens
Source: Probes & Drugs

Targets (6):
- KDM4E (lysine demethylase 4E): biochemical pActivity 5.4
- RAB9A (RAB9A, member RAS oncogene family): biochemical pActivity 5.6
- NPC1 (NPC intracellular cholesterol transporter 1): biochemical pActivity 5.6
- SMN1 (survival of motor neuron 1, telomeric): biochemical pActivity 4.75
- HSD17B10 (hydroxysteroid 17-beta dehydrogenase 10): biochemical pActivity 5.4
- MAPT (microtubule associated protein tau): biochemical pActivity 4.6
